megacolon
Mus musculus, Alliance of Genome Resources disease annotations

A colonic disease that is characterized by an abnormal dilation of the colon.

Identifier: DOID:11372
Synonyms: dilatation of colon
Parent terms: is a colonic disease
Child terms with annotated genes: Hirschsprung's disease (32)
Evidence codes: IEA electronic annotation

Associated genes (1):
- Ednrb (endothelin receptor type B): implicated via orthology, IEA based on Ednrb (Rno)

Further genes annotated to more specific terms (31):
Ache, Aebp2, Cd14, Edn3, Erbb2, Gdnf, Gfra1, Gstm1, Gstm2, Gstm3, Gstm6, Gstt1, Hdac8, Ihh, Itgb1, Kifbp, Kit, Med24, Mpz, Ngfr, Nrtn, Ntrk1, Pink1, Ret, Rmrp,
Shh, Slc2a1, Sox10, Stx1a, Wnt8b, Zeb2
